# GO0031532 actin cytoskeleton reorganization

Organism: Mus musculus
Source: miEAA, miRWalk GO mature

microRNAs (26):
- mmu-miR-7b-5p
- mmu-miR-15a-5p
- mmu-miR-155-5p
- mmu-miR-541-5p
- mmu-miR-425-5p
- mmu-miR-9-5p
- mmu-miR-190a-5p
- mmu-miR-31-5p
- mmu-miR-340-5p
- mmu-miR-324-3p
- mmu-miR-222-3p
- mmu-miR-30e-5p
- mmu-miR-223-3p
- mmu-miR-362-5p
- mmu-miR-19b-3p
- mmu-miR-181a-5p
- mmu-miR-26a-5p
- mmu-miR-34b-5p
- mmu-let-7b-5p
- mmu-miR-221-3p
- mmu-miR-24-3p
- mmu-miR-124-3p
- mmu-miR-494-3p
- mmu-miR-149-5p
- mmu-miR-301b-3p
- mmu-miR-136-5p
